# subesophageal ganglion

Organism: Drosophila melanogaster
Source: FlyBase phenotype annotations (phenotypic class, or the anatomical structure affected)

Genes whose perturbation gives this phenotype (1):
- milt (milton): milt<92> PMID:12495622
